Organism: Homo sapiens
Source: Harmonizome dataset GeneSigDB Published Gene Signatures
Set type: PubMedID
Association: gene-PubMedID associations by PubMedID of publication reporting gene signature
Measurement: association by data aggregation

Genes (231):
TLR5, ADAMTS8, SAA3P, CD6, TNFSF10, IL11, PGLYRP1, LCP1, CLEC1B, VCAM1, IL6, CASP9, FPR2, API5, CXCL9, MMP2, ADAM1A, MST1R, NOD2, FCGR2B, CXCR2, SERPINA1, MMP13, IL15RA, NKTR,
TLR6, CXCL13, EBI3, SOCS7, SERPINB10, SERPING1, IDO1, TLR2, SMAD3, FCER1G, NOD1, LECT2, CCL17, IL1RN, CD177, KLRK1, CCR5, FAS, CXCL2, C3, BTG1, A2M, FCGR1A, FASLG, TGFBI,
MSR1, CD8A, CD68, BCOR, CCL7, CX3CR1, CCRL2, TAP1, TGFB1I1, CIITA, THY1, LCP2, VDR, PTX3, TGIF1, IL12B, TGFB1, IL12A, LITAF, NCR1, ITGAM, CFLAR, PTPRC, CD1D, IL17A,
ATP6V0C, BCL3, TIMP1, CD28, ADAMTSL4, SERPINB2, CXCL3, LAG3, ICOS, MCL1, PYCARD, CXCL11, TF, KLRG1, CSF3R, TNF, LTB4R, CD47, CCL2, HLA-DOB, ADAM8, LAPTM5, STAT2, APAF1, SOD2,
MPO, FPR1, CXCL16, IL1A, IL4I1, CCL4, GZMB, ARG1, CXCR3, IL1B, IL2RG, TNFRSF4, ARG2, IFI16, LTF, CXCL17, FCGR2A, IRF1, IRAK1, CYBB, CLEC1A, IL13RA1, SLPI, IRAK2, LILRB4,
HLA-DRB5, MMP9, ICAM1, CCR1, NCF2, IL12RB1, TNFRSF17, CXCL1, NOS3, SLFN5, KLRD1, IL15, MMP3, ITGAX, TNFRSF11B, CXCL12, GZMA, ADAMTS2, GSR, IL16, GZMH, PRF1, CD226, LYZ, CCL20,
NLRC3, IL18BP, CLEC7A, NCF1, CSF1, IRGM, SOCS6, SERPINE1, C3AR1, CD14, TRAF3IP2, SERPINB4, BECN1, IL36G, PRDX5, CTSW, CD8B, ICAM5, CCL19, MIF, MMP8, TNFRSF21, PRDX6, IL33R, HIF1A,
CCL8, IL17D, CX3CL1, SLFN12L, ASS1, ACKR2, IFI30, TNFRSF1B, ATG3, XDH, PSAP, MARCO, HLA-A, TCIRG1, IRAK3, CSF2RA, RIPK2, IL18RAP, CCL5, CSF3, TBX21, WARS1, CAMP, IL1R2, SOCS1,
KLRB1, STAT3, CTSG, TRAF5, ITGA11, C4B, IFNG, CLEC4E, GZMK, CCL3, GATA3, XCL1, SERPINA3, ITGB3, NCF4, ADGRE5, TNFRSF1A, TNFRSF14, CTSC, MMP14, MRC2, TNFSF11, TREM1, CXCL5, TLR1,
CLEC5A, TNFSF13B, BCL2L11, IL21, SAA1, CXCL10

Gene list: 19795415-Table1
Study: PMID:19795415
Link: http://genesigdb.org/genesigdb/signaturedetail.jsp?signatureId=19795415-Table1
